Organism: Homo sapiens
Source: Gene Ontology annotations
Aspect: molecular function
Evidence codes: IBA biological aspect of ancestor; IDA direct assay; IEA electronic annotation

Genes annotated directly (3):
- DEFA1 (defensin alpha 1): enables, IDA PMID:17635867; IBA
- MMD (monocyte to macrophage differentiation associated): enables, IEA
- PRF1 (perforin 1): enables, IEA

Genes annotated directly: enables, IBA (4):
DEFA3, DEFA4, DEFA5, DEFA6

GO term: pore-forming activity
An activity in which a protein is inserted into the membrane of another cell where it forms transmembrane pores. Pores disrupts the integrity of the cell membrane, resulting in deregulated ion homeostasis, cellular dysfunction, and can result in cell death.
Identifier: GO:0140911
Synonyms: pore forming activity
Parent terms: is a molecular_function
